# Artery

Organism: Homo sapiens
Source: Enrichr library Jensen TISSUES
Set type: genes or proteins expressed in a tissue or cell type
Resource: http://tissues.jensenlab.org/

Genes (336):
ASAH1, DBH, BECN1, LCN2, RASL12, NOTCH3, HMGCR, CD2AP, P2RY12, HSPB1, SEMA3G, KCNN4, APLN, TGFB1, ALDH7A1, BMP2, AOC2, CALM1, MME, HTR2B, SMTN, CASP3, ADM, COG2, GJA4,
TRPC6, ADORA1, RUNX2, PDE4A, EDN3, MMP1, PLA2G1B, VCAN, SERPINC1, P2RY1, MMP3, CYBA, GJA5, NCF2, TRPV4, AGTR1, RETN, NPR1, ARHGEF12, ENO2, SERPINE1, MLKL, KNG1, BLVRA, APOC3,
MYL9, APOB, DLL1, HTR1B, SLC9A1, NPY, NKX2-6, WDTC1, IL24, AMY2A, SAMHD1, TAGLN, NCF1, LEP, LGALS13, MPO, OLR1, HP, TRPV1, CPB2, CD68, TERF2, KCNN3, NOS2, FBN1,
LPA, HTR2A, PCLO, FBLN5, DCN, GHRL, GSK3B, HSPB3, SLC8A1, LRSAM1, ADRB1, AVP, TSLIG1, EPO, SRF, HSPA5, DECR1, IL4I1, SMAD2, ABCA1, NOS3, MMP9, TRPM4, AGTR2, PI4K2A,
NPPC, CTSL, CCR2, LBR, UTS2, KCNMA1, CAT, TRPC1, PCSK9, ZIC3, HBB, EDN1, JUN, MYLK3, VASP, AMD1, CYP11B2, HTR1A, CBS, EDNRB, HMOX1, TIMP2, CPN1, SAA1, ADRA1A,
ABCC6, MRAS, ANXA7, PLAT, MTHFR, PKD1P1, PTGIR, HTR1D, PPARG, HSPD1, UBR5, PRKG1, VPS51, RPIA, FGF23, HSPA4, RAMP1, PDE5A, SCARB1, AHSG, TRI-AAT9, PTGER4, SOD2, GJA1, TAC1,
HSPA1A, CMA1, SMAD3, MGAM, PRDM10, CASP12, PGRMC1, HOTTIP, PTH, REN, SERPINF2, NOX1, PCLAF, SMUG1, PGF, P2RY2, NAMPT, TNNT2, NODAL, CNR1, KCNJ8, PPP1R14A, KCNA2, KCNMB1, NDUFB9,
FABP3, IL1B, VIP, GDF1, NOTCH1, TRPC4, CACNA1C, IGF1, MLX, SOD1, CREB1, ELN, EDN2, APOA1, BGLAP, PVR, GDNF, MYOCD, INS, ADO, NPR2, KL, MYH11, PLA2G7, SST,
KLK4, MGP, NF1, HBEGF, OXT, SNORD46, TGFBR2, ESR2, CALCRL, MON1A, CSN3, ACE, GPX1, TWIST1, CCL2, HAND2, MAP2, SELENBP1, EDNRA, SHPK, ALOX5, PTCRA, ACE2, P2RX1, ACTA2,
BRD4, KANTR, DUOX1, ZG16B, PCSK5, ACOT7, IL18, MMD, AGT, APOE, NOTCH4, ENPP1, NOS1, COL3A1, IL10, MB, S100B, ALOX5AP, MAPK3, PTGIS, PPIG, AAAS, XK, CYBB, PDGFA,
CALD1, HEY2, LOX, PARP1, SULT1E1, ALB, CTSD, F7, GCG, IL6, NPR3, CALM3, HIF3A, EGR1, ITGA2B, FOS, TIMP1, PTGS1, CRP, PON1, LPXN, IGFBP7, HLA-DOB, EIF2AK3, LDLR,
ABCG1, CTSS, RHOA, EHMT1, SLC4A1, CTH, HSPB6, CALCA, AKT1, CST3, ADIPOQ, BDNF, HSPB2-C11orf52, SLC25A16, CLU, MMP2, RAB34, HTR3A, NISCH, CABIN1, CALM2, TRPC3, KLK1, DNTT, PIK3C2A,
SRA1, TH, KCNA5, TBXA2R, TSPAN33, NPPA, F9, PCSK1N, F2, PAPPA, DUOX2, PPBP, NOX4, CASR, PTGER3, ROCK2, TNFRSF11B, BGN, CD79A, SEM1, MYLK, ADRB2, PPP1R12A, ATIC, NR3C2,
HMOX2, MAPT, EDA, HCK, CTSC, SPP1, SOD3, ERAS, NPPB, CDK9, IRS1
